Set: Vacuolar myopathy
Species: Homo sapiens
Database: Enrichr library Rare Diseases AutoRIF ARCHS4 Predictions
Set type: genes associated with a disease
Resource: https://amp.pharm.mssm.edu/geneshot/

Genes (200):
CKM, FLII, SCN4A, KLHL31, ACTN2, CACNG1, FBXO40, OPTN, MYF6, ADPRHL1, PROB1, TRIM63, PFKM, APOBEC2, PHKA1, MAP4, TNNT1, SYNPO, MYO18A, TPM2, ASB2, MB, ANKRD2, GPD1L, SNTA1,
XIRP1, SMCO1, MYOT, HHATL, ANKRD23, CALML6, STBD1, MYOM2, ADSS1, FHL3, FHL1, YBX3, TNNI2, KLHL41, DUSP3, CAND2, MYOM3, DNASE1L1, HSPB8, TRIM54, ESRRA, SETD7, FITM1, PPP1R3A, CLIC5,
AGL, ATP2A1, MYL1, MYOZ1, SH3BGR, MYH1, SYNPO2L, RYR1, LDHD, TMEM38A, PGM1, ENO3, CH17-472G23.4, TNNI1, MYADML2, JPH1, GYS1, HRC, TRDN, RPL7P3, ASB10, XIRP2, CLCN1, USP13, DHRS7C,
SYPL2, JPH2, STAC3, TTN, CRAT, SLC20A2, TRIP10, RTN2, HJV, CYB5R1, S100A1, RBM24, NUCB1, SGCG, PPP1R3C, UNC45B, SVIL, PRKAG3, MYOZ3, DCAF6, CASQ1, NFE2L1, CAVIN4, NEB, GAMT,
MYBPC2, PGAM2, PPDPFL, LRRC14B, NT5C1A, TACC2, MYH2, RPL3L, HSPB2-C11orf52, SMTNL2, LRRC39, LRRC2, DUSP29, OGDH, VGLL2, CORO6, MYBPC1, MSS51, YIPF7, SEMA6C, MYL3, HSPB7, PLEKHM2, SPEG, MYLK2,
SMPX, LDB3, CSRP3, HSPB6, AMPD1, MYH7, PDE4DIP, PDLIM3, MYO18B, CKMT2, RP11-766F14.2, SYNM, RHOQ, PACSIN3, ASB11, FYCO1, LRRC20, SRL, TMEM52, COQ8A, LMOD2, PLPP7, FXYD1, KCNJ12, AC013461.1,
TMOD4, COX6A2, C10orf71, NRAP, UCP3, CA3, DYRK1B, PTP4A3, ZBTB47, ART1, SLN, DES, PEBP4, CMYA5, SHISA4, KIF1C, BIN1, SMTNL1, TCEA3, STYXL2, MYOM1, ALPK3, TNNC2, ACTA1, KIF13A,
CACNA1S, PYGM, TXLNB, SMYD1, ACO2, KLHL40, MFN2, SLC25A4, PERM1, PRKACA, TNNC1, ACTN3, DUSP13B, PFKFB1, ABRA, OBSCN, MAPKAPK2, MYPN, SGCA, TNNT3, TCAP, FBP2, WI2-1896O14.1, ATP2A2, KLHL38
